chromatin looping
Homo sapiens, Gene Ontology annotations

A chromatin organization process that starts with the loading of an extrusion motor (by an SMC family complex) onto the chromatin, followed by chromatin extrusion that stops at loop anchoring sites on the chromosome.

Identifier: GO:0140588
Synonyms: chromatin loop assembly; DNA loop extrusion
Parent terms: is a chromatin organization
Aspect: biological process
Evidence codes: IDA direct assay; IEA electronic annotation; IMP mutant phenotype; NAS non-traceable author statement; TAS traceable author statement

Genes annotated directly (17):
- BRD2 (bromodomain containing 2): involved in, IDA PMID:35410381
- CASC11 (cancer susceptibility 11): involved in, IMP PMID:31361039
- CCAT1 (colon cancer associated transcript 1): involved in, TAS PMID:31048766
- CTCF (CCCTC-binding factor): involved in, IDA PMID:18654629; IDA PMID:24662484; IEA
- EID3 (EP300 interacting inhibitor of differentiation 3): involved in, NAS PMID:32389690
- LINC00941 (long independently transcribed non-coding RNA 941): involved in, IMP (part of positive regulation of transcription by RNA polymerase II; has input CAPRIN2) PMID:32691935
- MAU2 (MAU2 sister chromatid cohesion factor): involved in, NAS PMID:28914604
- NIPBL (NIPBL cohesin loading factor): involved in, NAS PMID:28914604; IEA
- NSMCE1 (NSE1 component of SMC5/6 complex): involved in, NAS PMID:32389690
- NSMCE2 (NSE2 SUMO ligase component of SMC5/6 complex): involved in, NAS PMID:32389690
- NSMCE3 (NSE3 component of SMC5/6 complex): involved in, NAS PMID:32389690
- NSMCE4A (NSE4A component of SMC5/6 complex): involved in, NAS PMID:32389690
- PCBP2 (poly(rC) binding protein 2): involved in, IMP PMID:31361039
- SLF1 (SMC5/6 complex localization factor 1): involved in, NAS PMID:32389690
- SLF2 (SMC5/6 complex localization factor 2): involved in, NAS PMID:32389690
- SMC5 (structural maintenance of chromosomes 5): involved in, NAS PMID:32389690
- SMC6 (structural maintenance of chromosomes 6): involved in, NAS PMID:32389690

Shown not to apply (1):
- ZNF143 (zinc finger protein 143): involved in, IDA PMID:39708803

Complexes and other annotated entities (3):
- SCC2-SCC4 cohesin loader complex: involved in, NAS PMID:28914604
- SMC5-SMC6 SUMO ligase complex, EID3 variant: involved in, NAS PMID:32389690
- SMC5-SMC6 SUMO ligase complex, NSE4EA variant: involved in, NAS PMID:32389690
